Organism: Homo sapiens
Source: Gene Ontology annotations
Aspect: molecular function
Evidence codes: IDA direct assay; NAS non-traceable author statement

Genes annotated directly (2):
- KIR3DL1 (killer cell immunoglobulin like receptor, three Ig domains and long cytoplasmic tail 1): enables, NAS PMID:7650366
- LILRB1 (leukocyte immunoglobulin like receptor B1): enables, IDA PMID:11907092

GO term: HLA-B specific inhibitory MHC class I receptor activity
Combining with a MHC class I molecule of the HLA-B subclass to mediate signaling that inhibits activation of a lymphocyte.
Identifier: GO:0030109
Parent terms: is a inhibitory MHC class I receptor activity
